Organism: Homo sapiens
Source: Harmonizome dataset HMDB Metabolites of Enzymes
Set type: metabolite
Association: protein-metabolite associations by manual literature curation
Measurement: association by literature curation

Genes (34):
- APOC3 (apolipoprotein C3)
- MTTP (microsomal triglyceride transfer protein)
- MGLL (monoglyceride lipase)
- CPT1B (carnitine palmitoyltransferase 1B)
- DGAT1 (diacylglycerol O-acyltransferase 1)
- APOA4 (apolipoprotein A4)
- PNPLA3 (patatin like domain 3, 1-acylglycerol-3-phosphate O-acyltransferase)
- CD36 (CD36 molecule (CD36 blood group))
- PNPLA4 (patatin like domain 4, phospholipase and triacylglycerol lipase)
- APOB (apolipoprotein B)
- MOGAT3 (monoacylglycerol O-acyltransferase 3)
- CPT2 (carnitine palmitoyltransferase 2)
- PLB1 (phospholipase B1)
- CETP (cholesteryl ester transfer protein)
- MOGAT1 (monoacylglycerol O-acyltransferase 1)
- LIPE (lipase E, hormone sensitive type)
- LIPC (lipase C, hepatic type)
- CEL (carboxyl ester lipase)
- LPL (lipoprotein lipase)
- APOE (apolipoprotein E)
- APOA1 (apolipoprotein A1)
- PNLIPRP2 (pancreatic lipase related protein 2 (gene/pseudogene))
- APOA5 (apolipoprotein A5)
- LIPF (lipase F, gastric type)
- CPT1A (carnitine palmitoyltransferase 1A)
- CES1 (carboxylesterase 1)
- DGAT2 (diacylglycerol O-acyltransferase 2)
- LIPG (lipase G, endothelial type)
- PNLIP (pancreatic lipase)
- PNLIPRP1 (pancreatic lipase related protein 1)
- MOGAT2 (monoacylglycerol O-acyltransferase 2)
- LIPA (lipase A, lysosomal acid type)
- SLC27A1 (solute carrier family 27 member 1)
- P4HB (prolyl 4-hydroxylase subunit beta)

Gene set: TG(18:3(6Z,9Z,12Z)/18:4(6Z,9Z,12Z,15Z)/20:4(5Z,8Z,11Z,14Z))
Link: http://www.hmdb.ca/metabolites/HMDB53184
